CHARGE syndrome
Homo sapiens, DISEASES (Jensen lab), knowledge channel; confidence from 1 to 5

A syndrome that is characterized by a pattern of congenital anomalies including choanal atresia and malformations of the heart, inner ear, and retina.

Identifier: DOID:0050834
Synonyms: CHARGE association; CHARGE Association--Coloboma, Heart Anomaly, Choanal Atresia, Retardation, Genital and Ear Anomalies; CHARGE Associations; CHARGE Syndromes; CHD7-RELATED CHARGE SYNDROME; familial CHARGE syndrome
Parent terms: is a syndrome; is a Multiple Abnormalities

Genes annotated directly (1):
- CHD7 (chromodomain helicase DNA binding protein 7): confidence 5, MedlinePlus
